Organism: Mus musculus
Source: Enrichr library Allen Brain Atlas
Set type: genes expressed above or below the brain average in a brain structure
Resource: http://www.brain-map.org/

Up-regulated or higher (301):
Ms4a13, Nt5dc2, Mcoln2, Marcksl1, Cspg4, Cer1, Fjx1, Mia2, Omg, Il2rg, Hsd3b1, Hmg20b, Gnpat, C9ORF135, Tek, Gabrb1, Nup43, Pkig, Gtf2h1, Cdc42ep5, Angptl7, Dsg1a, Otud6a, N4bp2l1, Npas4,
Ahsg, Kdm4b, Tacr1, Mep1a, Pcgf1, Adm, C4ORF17, Mad2l1bp, Rprm, Prr15l, E2f2, Acy1, Kti12, Zfp524, MZT2A, Ankmy2, Pabpn1l, Stim1, Tbpl1, Gpr85, Pcdha4, Epx, Slc16a14, Rab27a, Trim28,
Lrrc25, Bdh2, Ildr1, Prph, Mrps5, Tekt3, Tmc4, Aldh6a1, Gin1, Ap2m1, Galnt11, B3gat2, CYP3A7, Ccdc93, Nanp, Plekha1, Adcy5, Nhlrc2, Mybpc3, Cstf2, Chmp4c, Tox3, Trib2, Ptger4, Tspan10,
Crtc2, Fastkd3, Dlg5, Lrrc69, Casz1, Ucp2, Kin, Anxa10, ZNF483, Impg2, Lrba, Crim1, Stac2, Arr3, Bcl9l, Kif23, C5ORF42, Pnmt, Kcnv2, Mycbp, Lypd1, Cbx5, Tceal9, Aurkb, Vps16,
Pnck, Rcc1l, Rnf121, Ssbp2, Six1, Xrcc6, Nipbl, Morn2, Foxj3, Nle1, Spon2, Lime1, Zbtb7c, Sfxn1, Psap, Mrrf, Scn5a, Ssr4, Lmo7, Smyd3, Rfx1, Erlin1, Fcer2a, Polr2b, Tmem218,
Pde9a, Slc25a43, Pbld1, Htr2a, Igbp1, Cdhr1, Afp, Tmem213, Aup1, Wtip, Blcap, Sim1, Rnpepl1, Tff3, Usp16, Mrpl1, Hand1, Rbm39, Slc31a2, Rab19, Meltf, Cpsf3, Mst1r, Ppm1g, Ilkap,
Scg2, Gtf2f2, Pigm, Tmem120b, Dmrtb1, Gmds, TTC30A, Tpd52l1, Tmem35a, Tmlhe, Aurkc, Pxmp2, Vill, Kcnk13, Sf3a1, Ppp1r7, Ppm1m, Pak3, Capn13, Adcy6, Krt20, Eefsec, Tnfaip3, Crisp2, Trappc2l,
Rtl3, Eif4enif1, Abhd5, Mef2b, Klk12, Il4ra, Mdh1b, Ndn, Pcdh11x, Trim26, Abcg2, Snip1, Sdcbp2, Amigo3, Adgrl2, Dkk2, Oma1, Tipin, Mrgprx2, Slc67a2, Pde6a, Wnt1, Soat2, Slc25a35, Pou2af1,
Hes5, Kcnj16, Fbxo8, Scgb3a2, Hook3, Slc44a3, P2ry12, Ephx3, Adcy4, Ccdc42, Meig1, Rnase12, Ca13, Eipr1, CYP4F22, Rhbdf2, Foxl1, Cav1, Bloc1s1, Ror2, Kprp, Vldlr, Bcl9, Plac1, Emg1,
Sesn3, Grik1, Grin3a, Reep5, Il17b, Pxn, Stat5b, Tcf23, Pglyrp3, Ccnb1, Msx2, Slc43a1, Pth1r, Gdf1, Ptpn6, Abca8b, Tsga10ip, Cyp2e1, Aldh18a1, Fgf2, Rbm41, Runx1t1, Acot8, Ikzf1, LOC102288414,
Cldn10, Antxr2, Trappc6b, Myh11, Gps2, Pnrc2, Mucl3, Prss21, Eif4ebp3, Fut2, Ercc6l, Grhl1, Gnb2, Agtr1a, Lancl2, Slc52a2, Smagp, Sele, Ern2, Ifnar1, Saa1, Ripply3, Fahd1, Snrnp27, Cfb,
Wnt9a, Nme3, Capn9, Jun, Wfikkn2, Cd209a, C16ORF93, Dhrs11, Nab1, Slc41a3, Tmie, Kremen2, Alkbh2, Sptlc1, Proc, Gprc6a, Gata3, Cxcl16, Camk2d, Spaca1, Hltf, Glra3, Mrps31, Tnfaip6, Cdh16,
Slc34a2

Down-regulated or lower (300):
Abca1, Abcb9, Abhd14a, Acadl, Acbd4, Acss2, Actbl2, Actl7a, Acyp1, Adamtsl3, Adipor2, Agl, Akr1b1, Amn, Angpt4, Antkmt, Anxa9, Arhgef10, Arhgef10l, Asb10, Atic, Atp11a, Atp6v1g2, Avpr2, Bach2,
Bphl, Brdt, C11ORF74, C16ORF13, C16ORF58, C1ORF27, C22ORF23, C2ORF81, C9orf72, Cabyr, Camsap1, Carmil1, Casq1, Ccdc61, Cdkn2b, Cebpg, Cecr2, Cenpo, Cib3, Cish, CLCA4, Cldn11, Cldn22, Clvs1, Cnn3,
Col27a1, Col2a1, Cops3, Cox7b, Cp, Cplx1, Cpm, Cpne1, Cpvl, Cpxm1, Crybb2, Cst8, Cxcl3, Cxxc4, Dand5, Ddit3, Disp1, Dmac2l, Dscam, Dscc1, Egflam, Ehmt1, Eif3k, Emb, Eml3,
Entrep1, Epgn, Etfb, Etfdh, Exog, Fam135a, Fam161b, Fam170a, Fam185a, Fam53c, Fam78b, Fastkd2, Fgd3, Foxj1, Foxn4, Fpgs, Frmd4b, Garin5a, Gatm, Gdf3, Gdpd3, Gfra3, Ggcx, Ghsr, Glb1l3,
Gnb3, Gpc2, Gpm6a, Grm6, Gsr, Has2, Hdhd3, Hdx, Hopx, Htr4, Iah1, Iars2, Idua, Iho1, Il15ra, Il17re, Ing1, Itgb1bp1, Jrkl, Kcnj10, Kif13a, Klc4, Klhl9, Klk6, Krt6b,
Lamtor2, Larp4, Letm2, Lig4, Llgl1, LOC101929469, Lpar6, Lrrc46, Lrrc8c, Lrrtm2, Lsm5, Ltc4s, Lvrn, Lypla1, Map3k4, Marchf11, Mccc1, Mcm8, Med18, Mettl1, Mgmt, Micall2, Atr, Mthfd1, Mtmr1,
Mtss1, Mtus1, Mvd, Mxd1, Myo10, N4bp3, Nap1l3, Ncr1, Ndufb5, Nfasc, Nfatc2, Nfatc3, Nfe2l3, Nkain3, Nkd1, Nlrp9b, Nmral1, Npc1, Nr0b2, Nr1d2, Nr2e3, Nrbp1, Nudcd1, Nup133, Ociad1,
Ofd1, OR13C8, Or2b11, Or4k5, Or4n5, Or52b4, Oxa1l, Padi2, Paqr6, Paqr8, Pcid2, Pdcd1, Pdcd2, Pdcl3, Pde3a, Pde7a, Phlpp1, Pilra, Pkd2l1, Pkn3, Plce1, Plin3, Pmel, Pold4, Pom121l2,
Popdc1, Ppard, Ppp1r14a, Pptc7, Prkn, Prkra, Prom2, Psat1, Psmb2, Psme3ip1, Ptchd1, Ptprm, Rab39b, Rad50, Rbpj, Rdh14, Rgs5, Rgs9bp, Rinl, Rnf128, Rps17, Rps6ka1, Rrp1b, Rtel1, Rtkn2,
Ruvbl2, Scand1, Scgn, Sec24b, Sema7a, Septin7, Sh2d1b1, Slc16a1, Slc20a1, Slc22a4, Slc25a39, Slc28a3, Slc30a4, Slc35b1, Slc35d2, Slc5a12, SLFN12L, Smarcd2, Sowahb, Sp1, Stard5, Stox1, Stxbp3, Syce1, TAS2R1,
Tbcd, Tcirg1, Tdrd1, Thsd4, Thy1, Tifa, Tiparp, Tlr1, Tlr5, Tmem126b, Tmt1a, TNFRSF10A, Tnxb, Tonsl, TP53BP2, TP63, Tpd52l2, Tpo, Tpx2, Tsc22d3, Tspan11, Tut1, Txndc17, Tyw1, Ube3c,
Ubxn7, Unc5b, Unc5cl, Upf2, Uqcr10, Urod, Vegfb, Veph1, Vhl, Wdr72, Wnt7b, Wwp1, Xpc, Zbtb40, Zcchc2, Zdhhc9, Zfp1, Zfp260, Zfp30, Zfp354b, Zfp36l2, Zfp407, ZNF266, ZNF804B, Zswim5

Set: Cortical amygdalar area, anterior part, layer 2
